# G protein-coupled opsin signaling pathway

Organism: Mus musculus
Source: Gene Ontology annotations
Aspect: biological process
Evidence codes: IDA direct assay; IEA electronic annotation; IMP mutant phenotype; ISO sequence orthology; ISS sequence or structural similarity

A G protein-coupled receptor signaling pathway that starts with an opsin being activated by a photon, and ending with the light signal being trasmitted through the synapses. The signal can be transmitted via different Galpha subunits types: Go, Gs, Gq, and Gt.

Genes annotated directly (4):
- Gnat1 (G protein subunit alpha transducin 1): involved in, ISO; IEA
- Opn4 (opsin 4 (melanopsin)): acts upstream of or within, IDA (occurs in retinal ganglion cell) PMID:19793992
- Pcp2 (Purkinje cell protein 2 (L7)): acts upstream of or within, IMP (occurs in retina) PMID:18768681
- Rho (rhodopsin): involved in, ISS; ISO

Further genes annotated to more specific terms (4):
- Gnb3 (guanine nucleotide binding protein (G protein), beta 3)
- Gnat2 (G protein subunit alpha transducin 2)
- Pde6c (phosphodiesterase 6C, cGMP specific, cone, alpha prime)
- Rgs9 (regulator of G-protein signaling 9)

Identifier: GO:0016056
Synonyms: G protein-mediated opsin signaling pathway; rhodopsin mediated phototransduction; rhodopsin mediated signalling pathway; rhodopsin signaling
Parent terms: is a G protein-coupled receptor signaling pathway; is a phototransduction; is a cellular response to light stimulus; part of phototransduction, visible light
Child terms with annotated genes: transducin-mediated opsin signaling pathway (6)
